spindle pole
Homo sapiens, Harmonizome dataset COMPARTMENTS Text-mining Protein Localization Evidence Scores

Either of the ends of a spindle, where spindle microtubules are organized; usually contains a microtubule organizing center and accessory molecules, spindle microtubules and astral microtubules. (Gene Ontology, GO_0000922)

Set type: cellular component
Association: protein-cellular component associations from automated text-mining of biomedical literature
Measurement: association by text-mining

Genes (318):
NUMA1, SFTPB, PROS2P, SFTPC, PLK1, KIF11, NKX2-1, TPX2, AURKB, DCTN1, SCGB1A1, ABCA3, CKAP5, CDC14A, CNTLN, SFTPA1, PCNT, FTSJ1, CSPP1, CDK1, CENPE, TUBGCP2, FGF7, TNKS, KIF15,
PLK3, TACC3, BUB1B, BAG2, ASPM, WDR62, KIF2C, BUB1, HAUS8, NEK9, NEK6, INCENP, BAG1, CDC20, CCDC59, TUBA1A, PLK2, SFTPA2, CETN2, SPDL1, NEDD1, BUB3, CCP110, NDC80, ESPL1,
KIF2A, AURKA, DYNC1H1, CDK5RAP2, DNAH14, DNAH12, NUF2, CENPF, NEK2, PAFAH1B1, DNAH5, NUDC, MEI1, CDC27, CETN1, MAP4, NIN, CCNB1, MSMB, DNAH9, KIF4A, DCTN2, TACC1, ZW10, FAM110A,
FAM110B, NEK7, CALM3, CALM2, CALM1, DLGAP5, RAB40AL, KIF23, CLIP1, PLEKHG6, BLOC1S2, CEP250, KIZ, SFTPD, HIKESHI, RAD21, CPAP, HOXB5, DNAI7, SGO1, NUDCD2, KIFC1, FGF10, SECISBP2L, MIS12,
SFI1, CNOT12, CEP192, AUNIP, STIL, FAM110C, FMN1, FMN2, KIN, MAP2, KATNA1, CENPS, BIRC5, MAPT, MPEG1, TACC2, RICTOR, SPO11, STK40, MAD2L1P1, WRAP73, FBXW7, CDC7, CCNB1IP1, BORA,
TRIM69, CEP57, YPEL5, SEPTIN1, TMEM33, GOLGA7, NME1-NME2, PLAGL2, AQP5, THUMPD1, AMN1, SPATC1, CAMKK1, FXYD1, STARD9, NUDCD3, OIT3, CD248, FZR1, PPP4R1, PLK4, BOD1, TTK, TUBGCP4, CHFR,
SAC3D1, CDC34, CDCA4, MAD2L1, FBXO5, PPP1R7, SPC24, MORN1, MCRS1, EPB41, MZT1, MPPE1, NDEL1, ASPRV1, ARHGEF10, KIF18B, STK3, FAM161B, ECT2, PCDHGA10, YEATS4, CEP55, SPAG5, POC1B, NEK11,
CEP162, AMT, LRRC38, POC1A, CEP152, ZWILCH, PTPA, KIF12, STK26, NME2, TUBB, SMC3, KATNB1, XPO1, NUP188, FGF18, AHCTF1, DYNC1LI2, RANBP1, RASSF1, ALB, GPC2, DNAAF1, AOAH, TERF1,
SPAST, AURKC, CCNB3, CETN3, OLA1, DYNLT1, PPARGC1B, SELENOI, TROAP, STK11, CNN2, SEPTIN7, SUMO1, BRCA1, CKAP2, GMDS, ACTG1, RAE1, TP53, LSM7, MID1, GPSM2, LIMK2, PARP1, NT5C,
DYNLT3, RMDN3, RANBP10, CAPN5, FGF1, SP3, CIP2A, LIMK1, IK, TEKT2, STMN1, NIM1K, ACTB, DDI1, ACTR1A, MAP2K1, FIGN, ANLN, HAUS6, DIAPH3, HOXA4, CTDSPL, NUP37, ASF1B, H3-7,
TNKS2, H3-3A, H3-3B, PARD6A, TAOK1, NUAK1, FYN, SSNA1, KPTN, PTTG1, UBE2S, HOXB8, KNL1, FOXM1, MMP10, CENPW, RAN, TLK1, TDRD7, BARD1, ITGB1BP1, DDX11L8, PSMA7, GPR176, CDCA8,
KIF14, FOXF1, NEK1, TNF, BRAP, STK38, UBE2K, TUBD1, DDX11, NINL, EFHC1, NDE1, CSF2, PDPN, CTU2, IL1A, NUP107, SCD5, GPR162, FASN, CC2D1A, NCOA2, RANGAP1, SSX2IP, FOXA1,
NPHP1, SENP1, RAB6A, LNPEP, VDAC3, STX8, MYH10, CNN1, CAMKK2, MYO10, FGFR1, UMOD, KIF3A, KDELR1, EEF1D, FOLH1, RANBP2, CAPN2
